Gene list: MP:0001784 abnormal fluid regulation
Species: Mus musculus
Database: Enrichr library MGI Mammalian Phenotype 2017
Set type: genes associated with a phenotype

Genes (13):
Aqp5, Nfat5, Slc27a4, Cd63, Aqp8, Tgfb1, Trpv4, Aqp4, Lpar4, Pkd1, Adgrg2, Slc12a1, Tgif1
